hyaluronan catabolic process
Macaca mulatta, Gene Ontology annotations

The chemical reactions and pathways resulting in the breakdown of hyaluronan, the naturally occurring anionic form of hyaluronic acid. Hyaluronan is a type of non-sulfated glycosaminoglycan composed of the repeating disaccharide unit beta(1,4)-D-glucuronic acid-beta(1,3)-N-acetyl-D-glucosamine.

Identifier: GO:0030214
Synonyms: hyaluronan breakdown; hyaluronan catabolism; hyaluronan degradation
Parent terms: is a glycosaminoglycan catabolic process; is a hyaluronan metabolic process
Aspect: biological process
Evidence codes: IBA biological aspect of ancestor; IEA electronic annotation; ISS sequence or structural similarity

Genes annotated directly (10):
- HYAL1 (hyaluronidase 1): involved in, IBA; IEA; ISS
- A0A1D5RJU6: involved in, IBA
- CEMIP (cell migration inducing hyaluronidase 1): involved in, IBA; IEA
- SPAM1 (sperm adhesion molecule 1): involved in, IBA
- CEMIP2 (cell migration inducing hyaluronidase 2): involved in, IBA; IEA
- GUSBA (glucuronidase, beta, a): involved in, IEA; IBA
- TGFB1 (transforming growth factor beta 1): involved in, IEA; ISS
- HYAL2 (hyaluronidase 2): involved in, IBA; IEA; ISS
- HYAL3 (hyaluronidase 3): involved in, IBA; IEA
- HYAL4 (hyaluronidase 4): involved in, IBA

Genes annotated directly: involved in, IEA (7):
CD44, HEXA, HEXB, HMMR, LYVE1, SLC9A1, STAB2
